Transcription factor: ZNF836 (zinc finger protein 836)
Species: Homo sapiens
Database: ChEA3 tissue library, other lower GI
Content: genes co-expressed with the factor in samples of this tissue

Co-expressed genes (300):
SENP7, SLFN12, IFT81, GPLD1, TRIM13, U2SURP, ZNF667, IFNW1, ASB4, WHAMMP2, ZNF680, PPIL4, ZNF43, SNRNP48, ALG11, PMS1, GCFC2, CEP83, PHIP, STK3, CEP57L1, MICU3, CLHC1, FZD3, NRG4,
TAFA2, TAF1B, KRR1, ZNF85, GPR135, GCSAML, ZNF93, ZNF737, CEP290, ZNF626, SUV39H2, PP2D1, RPS4XP5, LINS1, ZFYVE16, EIF4E, LRRC34, KRABD5, GPALPP1, ZNF559-ZNF177, DHX36, TERF1, RP11-526D8.11, RP11-255H23.2, CTDSPL2,
FAM151B, TRDMT1, ZNF214, ZNF286B, RP11-313J2.1, SCAF11, SPDYA, HTRA4, ZNF397, OTUD6B, PAPOLG, AACSP1, MTF2, ZNF727, ZNF37A, TAS2R20, AL596220.1, RPGRIP1L, ZNF439, ZNF708, ICA1L, RP11-64D22.1, RFTN2, PDE6C, CWC27,
LECT2, KIAA1586, PSMD12, SOHLH2, FAM185BP, SIKE1, HOOK3, C4orf46, CEP135, TMEM67, SMC5, ZNF730, ZNF37BP, ZNF568, VRK2, ZNF197, PPHLN1, ZNF709, RBMXL1, SPATA7, ARL6, SASS6, ATRX, CDH12P2, ZNF14,
GPATCH2, FAM120C, AC007000.10, CATSPERE, NAA16, CCDC66, C5orf24, AC026348.1, TRNT1, DTWD1, GGNBP1, PURA, ZNF254, ZNF510, TLCD5, SAMD3, ZNF100, PIBF1, APLF, ZNF195, TUBGCP5, EFCAB7, ZFP69, OR11A1, ITGB3BP,
AMN1, ZNF624, SPATA1, SMC6, UGGT2, SREK1, CEP85L, ZNF660, NDUFAF6, ALG10B, ZNF682, TPRXL, CENPQ, LINC02898, KRABD4, PIAS2, ZDHHC15, ZNF257, TAS2R14, FRA10AC1, PFN1P2, BEND6, RAB33B, THOC2, NAA15,
ZNF573, CIBAR1, ZNF529, ARID4B, NBPF2P, ZNF107, ZNF354C, CRYZP1, FBXO22, ZNF420, ZNF487, ZNF714, IFT25, PHF6, TAF1A, SEPTIN14, SLF1, RP11-29O13.1, INSL4, DYNC2LI1, ACSBG1, GPR137C, PCDHB12, PATE2, ZMYM1,
CHORDC1, SYT14, MTBP, REST, ZNF702P, DBT, TEX35, WDR35, RDX, CUL5, KLHL7, ZNF260, FERRY3, DUS4L, ZNF480, ZPBP2, TTC33, CTC-493P15.2, MSANTD4, RP3-415N12.1, ZNF429, ZNF233, ZNF493, CCP110, ZBED5,
AC008914.1, CFL1P1, CEP70, ZNF569, TMC2, CBLL1, ZNF443, GYPE, MAP9, ABCA11P, BMPR1B, KATNBL1, NEK1, AP000866.1, USP37, SPATA6, ZFP14, RGS22, ZNF280C, DHX40, RUFY2, CBR4, RLIG1, RSF1, TIGD7,
KCNV1, ZNF470, DELEC1, VNN3P, VMA21, SOX5, BNIP3P26, RAD50, LCA5, ZNF678, RGR, ZNF812P, TRPS1, PPM1L, RP11-474D14.2, FANCM, NAALAD2, KBTBD7, RP3-382I10.7, KRR1P1, G2E3, CNOT7, HS6ST3, BNIP3P40, POLE2,
ZNF441, KIFAP3, ZNF555, PABPC4L, RFX3, SCAI, ZNF721, ZNF230, ETAA1, CDC40, N4BP2L2, ZNF287, NEMF, ZNF253, RAD9B, ZNF326, C11orf58, CTD-2561J22.2, GPR85, ZNF572, POT1, RP11-210N13.1, PDIK1L, ARL6IP6, CFAP69,
TMEM232, RUFY3, RP11-192M23.1, ZNF285, AASDH, KATNAL1, RNASEH2B, CNKSR2, JMY, ARL14EP, EFCAB13, CEP78, XRCC4, RP1-290F12.3, ICE2, CRLF3, EMC2, ZNF225, LLPH, ERI1, AEBP2, PUS7L, ZNF676, MTAP, CCDC15
